Organism: Homo sapiens
Source: Harmonizome

CR1 (regulation of complement activation, alternative pathway; Any process that modulates the frequency, rate or extent of the alternative pathway of complement activation. (Gene Ontology, GO_0030451))
MALSU1, NUDT16, PTEN, SHQ1 (regulation of ribosome biogenesis; Any process that modulates the rate, frequency or extent of ribosome biogenesis. Ribosome biogenesis is the cellular process that results in the biosynthesis of constituent macromolecules, assembly, and arrangement of constituent parts of ribosome subunits. (Gene Ontology, GO_0090069))
SLC12A6 (cellular hypotonic salinity response; Any process that results in a change in state or activity of a cell (in terms of movement, secretion, enzyme production, gene expression, etc.) as a result of detection of, or exposure to, a decrease in the concentration of salt (particularly but not exclusively sodium and chloride ions) in the environment. (Gene Ontology, GO_0071477))
DUSP16, STYX (mapk export from nucleus; The directed movement of a MAP kinase from the nucleus to the cytoplasm. (Gene Ontology, GO_0045204))
BMP4, SIX1, SOX9, TSHZ3 (ureter smooth muscle cell differentiation; The process in which a relatively unspecialized cell acquires specialized features of a smooth muscle cell in the ureter. (Gene Ontology, GO_0072193))
EGR1, PDGFB, PDGFRB (glomerular mesangial cell proliferation; The multiplication or reproduction of glomerular mesangial cells, resulting in the expansion of the population. (Gene Ontology, GO_0072110))
PDCD10, STK25, VCPIP1, YWHAZ (golgi reassembly; The reformation of the Golgi following its breakdown and partitioning contributing Golgi inheritance. (Gene Ontology, GO_0090168))
DDC, TH (synaptic vesicle amine transport; The directed movement of amines into, out of or within synaptic vesicles. (Gene Ontology, GO_0015842))
CRH, GJA1, MEF2C, UCN (positive regulation of fear response; Any process that activates or increases the frequency, rate or extent of fear response. (Gene Ontology, GO_1903367))
BAD, BCL2L11 (induction of programmed cell death; A process which directly activates any of the steps required for programmed cell death. (Gene Ontology, GO_0012502))
ACE, ACE2, ENPEP (angiotensin catabolic process in blood; The chemical reactions and pathways resulting in the breakdown of angiotensin in the blood. (Gene Ontology, GO_0002005))
DPYD, GDA, XDH (purine nucleobase catabolic process; The chemical reactions and pathways resulting in the breakdown of purine nucleobases, one of the two classes of nitrogen-containing ring compounds found in DNA and RNA, which include adenine and guanine. (Gene Ontology, GO_0006145))
AKR1C3, CYP11A1, HSD17B1, HSD17B3, STAR (testosterone biosynthetic process; The chemical reactions and pathways resulting in the formation of testosterone, an androgen having 17beta-hydroxy and 3-oxo groups, together with unsaturation at C-4 C-5. (Gene Ontology, GO_0061370))
GOT1, GOT2 (glutamate catabolic process to aspartate; The chemical reactions and pathways resulting in the breakdown of glutamate into other compounds, including aspartate. (Gene Ontology, GO_0019550))
CFLAR, IL15, MSTN, RPS6KB1, TRIM63 (skeletal muscle atrophy; A process, occurring in skeletal muscle, that is characterized by a decrease in protein content, fiber diameter, force production and fatigue resistance in response to different conditions such as starvation, aging and disuse. (Gene Ontology, GO_0014732))
BAX, FASLG, SLC4A7 (retinal cell programmed cell death; Programmed cell death that occurs in the developing retina. (Gene Ontology, GO_0046666))
GLI3, SKI, STRA6 (nose morphogenesis; The process in which the anatomical structures of the nose are generated and organized. The nose is the specialized structure of the face that serves as the organ of the sense of smell and as part of the respiratory system. Includes the nasi externus (external nose) and cavitas nasi (nasal cavity). (Gene Ontology, GO_0043585))
SSBP3 (prechordal plate formation; The formation of the prechordal plate. The prechordal plate is a thickening of the endoderm at the cranial end of the primitive streak formed by the involution of Spemann's organizer cells. The prechordal plate and the notochord induce the formation of the neural plate from the overlying ectodermal cells. (Gene Ontology, GO_0021501))
VCP (regulation of protein k63-linked deubiquitination; Any process that modulates the frequency, rate or extent of protein K63-linked deubiquitination. (Gene Ontology, GO_1903004))
RABGEF1 (regulation of kit signaling pathway; Any process that modulates the frequency, rate or extent of Kit signaling pathway. (Gene Ontology, GO_1900234))
RNF43, ZNRF3 (wnt receptor catabolic process; The chemical reactions and pathways resulting in the breakdown of a Wnt receptor. Internalized Wnt receptors can be recycled to the plasma membrane or sorted to lysosomes for protein degradation. (Gene Ontology, GO_0038018))
GRHL2 (epithelium migration; The process in which the population of cells that make up an epithelium undergo directed movement. (Gene Ontology, GO_0090132))
CCL19, CCR7 (interleukin-12 secretion; The regulated release of interleukin-12 from a cell. (Gene Ontology, GO_0072610))
OTUD6A, YOD1, ZRANB1 (protein k33-linked deubiquitination; A protein deubiquitination process in which a K33-linked ubiquitin chain, i.e. a polymer of ubiquitin formed by linkages between lysine residues at position 33 of the ubiquitin monomers, is removed from a protein. (Gene Ontology, GO_1990168))
ASIC3, LCN2, SLC22A17 (iron chelate transport; The directed movement of iron chelates into, out of or within a cell, or between cells, by means of some agent such as a transporter or pore. An iron chelate is a heterocyclic compound having a metal ion attached by coordinate bonds to at least two nonmetal ions. (Gene Ontology, GO_0015688))
ETHE1, SLC25A10, SQOR, SUOX, TST (sulfide oxidation; The chemical reactions and pathways resulting in the conversion of sulfide to elemental sulfur in a higher oxidation state, or to sulfite or sulfate. (Gene Ontology, GO_0019418))
BEST1, CFTR, P2RY4, P2RY6, SLC12A2, SLC26A6 (transepithelial chloride transport; The directed movement of chloride ions from one side of an epithelium to the other. (Gene Ontology, GO_0030321))
CHTOP, MSH2, MSH3, MSH6, POT1, SSBP1 (positive regulation of helicase activity; Any process that activates or increases the activity of a helicase. (Gene Ontology, GO_0051096))
NRP1, PROX1 (otic placode formation; The initial developmental process that will lead to the formation of the vertebrate inner ear. The otic placode forms as a thickening of the head ectoderm adjacent to the developing hindbrain. (Gene Ontology, GO_0043049))
BATF, IL6, IRF4 (t-helper 17 cell lineage commitment; The process in which a CD4-positive, alpha-beta T cell becomes committed to becoming a T-helper 17 cell, a CD4-positive, alpha-beta T cell with the phenotype RORgamma-t-positive that produces IL-17. (Gene Ontology, GO_0072540))

Collection: GO Biological Process Annotations 2015
